# NONHSAG008361

Organism: Homo sapiens
Source: miEAA, NPInter mature

microRNAs (5):
hsa-miR-135b-5p, hsa-miR-299-3p, hsa-miR-3184-3p, hsa-miR-339-5p, hsa-miR-423-5p
